Gene list: parathyroid gland (part 2 of 2)
Species: Homo sapiens
Database: Harmonizome dataset HPA Tissue Protein Expression Profiles
Description: Any of usually four small endocrine glands that are adjacent to or embedded in the thyroid gland and produce parathyroid hormone. (BRENDA Tissue and Enzyme Source Ontology, BTO_0000997)
Set type: tissue
Association: protein-tissue associations by differential expression of protein across tissues
Measurement: protein expression by immunohistochemistry

Low expression (1768):
CARTPT, MTMR12, SMAD7, SMTNL1, MED4, TCF12, STIM2, CLDN22, PHF20, DHX38, NPIPA5, NPIPA7, NPIPA1, NPIPA3, MAML2, PAOX, TSG101, UNC93B1, URM1, NDUFS6, GPR135, WEE2, UBA1, SSC5D, ZBTB35,
CABP1, OAZ3, DSN1, SMIM7, ATAT1, NOMO2, RPUSD1, GARIN5A, SLITRK6, CNOT12, NPIPB8, GLIS3, NUP42, HOXA4, GMCL1, H2AZ1, METTL21A, USP42, RUFY2, RXRB, ANKS3, C8orf44, NCBP1, HOXB7, ZNF655,
ZNF260, THAP5, H1-1, COLEC11, TBC1D25, OIT3, FOXP4, IL1A, BTNL2, TCTA, HERC2, DDX11, TMEM208, PGBD2, SH2D5, NPIPB15, NSUN2, RBFOX2, ALDH1B1, PPHLN1, TRNAU1AP, ZNF451, CCDC12, GLIPR2, FANCI,
FJX1, CYB5R3, PRUNE2, FBXO7, TRMT2A, SDCCAG8, RAD9A, NF1, UCHL3, PRSS48, MIOS, HDAC9, PVRIG, ABCB6, RABIF, SPG21, GPALPP1, ARHGAP15, RNF146, ZNF124, CENPL, IRF9, GFPT2, CDCA2, ZNF471,
RAD54L, PPIG, PNRC2, RGS7BP, MAGEB4, PPP3CB, POLR3K, MCM9, RPL27, WDR36, PAN3, RBM14, TIPARP, POLR2G, EXOSC1, EXOSC3, AGRP, LIG3, GGA1, TERF2IP, LGR4, CCN1, GLTP, CCSER1, RBM22,
ANKRD17, SLC30A5, ZBTB45, ZNF565, ST18, HSD17B7, ZNF544, KIAA0232, OTUD6A, NPIPB11, CDC6, PLS3, CENPBD1P, MIR637, ADAMTS18, CFAP300, PPFIA2, CATSPERT, NANOS3, RFK, SLC24A2, FAM209A, TDG, SEC16B, EPHX3,
ZMYM2, CHST12, NDUFB4, TIMP2, NDUFB3, HNRNPUL2, UBTD2, SLC37A2, HERPUD2, TMED10, SIN3A, NPIPB3, NPIPB4, MACF1, ZNF622, TESK2, DAZAP1, TRIM8, SPOPL, FIP1L1, PUS10, MFN2, NOSIP, DOP1B, TBC1D4,
RNF125, TUFT1, ATP6V1G1, PSME4, PEX5, ADM2, EIF2B1, MPI, CHD1L, SLC39A4, RFC5, ZNF619, ZSCAN9, TNIP3, SNX15, INPP5B, OBSL1, NDUFAB1, SHARPIN, MDH1B, ATP10A, EGR3, MAP2K6, WASL, ZNF512,
FOXO3, TIGD6, ZNF280D, NMUR1, SNX3, NLRP12, GABRG3, TRIM69, CLN5, DCST1, ZBTB3, PPIC, GPRC5A, TET3, TBC1D2B, FAM25C, FAM25A, MORC2, RPL35, DRC4, HMOX2, C5orf22, DONSON, ZNF326, IQSEC1,
MINDY3, TUBGCP4, AFG1L, HNF4G, ZNF143, CDCA7, WDR81, PFDN6, YTHDF2, RNF38, SLC16A14, HEATR5B, CCDC138, NUP107, DIS3, MRTFA, RAPH1, REXO1, PGBD1, NINL, BCL2L15, NR2C2, TFAP4, CATSPER2, JUND,
U2AF1, CFL1, MYF5, CDK5RAP2, ARSK, UTP11, TOPBP1, PDSS1, KIF15, TTF1, NCBP2, RILPL2, ALPK1, PRTG, POLR2C, NOP10, GPX4, PLPP3, NAPB, C14orf93, HELQ, SH2B3, CERS3, TMEM116, APOL6,
ZC2HC1C, STX6, COPZ1, MIER1, ZNF804A, TFDP1, TGM6, TPT1, PCDHGB3, GALNT16, RPS16, TUBB1, CGRRF1, RAD17, TMEFF2, DENND5B, GAL3ST4, RPGR, RANGRF, ZNF414, CYP20A1, ITPRID1, PPIB, PRKRA, PYGO2,
UBE4A, PML, MTMR3, DUS4L, SKI, RIPOR3, LCORL, TROAP, RFC2, CIT, ZNF669, TCN1, CD53, FRYL, POLH, NLRP13, PGAP6, GRIA3, ESS2, TRAPPC6A, SLC1A5, EPCIP, MAPK14, DDC, NIPBL,
GATA2, OSGEPL1, TCF20, TAMALIN, TPD52L2, FHIP2A, CDKN3, IL1RAPL2, SEL1L, QTMAN, SH2D1B, ZNF20, HIP1R, UCMA, NT5C3B, CC2D1B, ANAPC15, ZNF7, POU2AF2, PRICKLE4, PARG, DDX39B, CHPF2, ZFP42, TRIB2,
GPR45, HNRNPDL, FNDC4, SCAND1, TDRD10, FBXL14, GYS1, TOR4A, CARMIL2, RAPGEF5, OSMR, TARS1, NAP1L1, USP17L21, USP17L22, USP17L20, USP17L2, USP17L5, USP17L24, USP17L19, USP17L17, USP17L15, USP17L13, USP17L12, USP17L11,
USP17L10, USP17L18, ZNF610, RAD23A, TRIM59, WASHC2C, WASHC2A, MAML3, GPR88, SNX9, ARMCX6, FAM135B, GRB14, SYTL1, TUBB2B, FGF19, PRODH2, MBD4, GARIN1B, ASS1, CNDP2, MINDY4, LOC102723848, TUBB6, TUBB3,
TBC1D5, FLVCR2, ZIC3, ANKRD27, TRIM3, PDIA4, ZFYVE19, DNAJC17, SUGP2, MASP2, ZFP92, CISD1, PICK1, STK38L, NUP85, ZNF501, WDR11, KIAA1143, SAMD11, MEAF6, MEGF6, DNMT3L, WBP1, ERAP2, EDC4,
CCNYL1, MPG, ZNF696, CAPN3, OGFOD1, ASPH, EXOSC8, C9orf72, DDX17, CIMIP6, CD2BP2, TCEA2, OR4K1, NDUFB2, WDR18, GPATCH11, HOXA5, KATNA1, QRSL1, ASPNAT, KCNG2, BORCS6, RITA1, SMPD3, ATMIN,
BANF2, HMCES, GPR180, FEM1C, ARL11, HSPA6, BTBD8, NLRP4, CHMP7, C10orf62, CPEB4, FADS2, NDUFA2, EIF2S2, TTC39A, RGS10, DPP3, STRAP, CXXC5, RPL10A, CCDC61, ENHO, RBM19, PHACTR4, RPL34,
XPO1, UBE2I, PITX1, TBX19, STAB1, DIDO1, VPS50, REST, TSPAN12, FERMT2, SUMO2, NFATC4, PRIM1, DEPDC1B, PLCD3, P4HB, LATS2, EHF, STOX1, SPCS1, CHST7, ALG1, NELFE, SNHG28, ZNF165,
TREX1, MFSD2A, P2RX7, GLRX3, CHPF, TRIP6, PCDHB10, ODF2L, AUTS2, ADGRD1, RPL7, RARS2, ZCCHC4, PACS1, LRRC69, VPS37A, GRXCR1, TEKT2, OR6P1, C5orf52, ZNF484, SMPDL3B, HIF1A, CREBL2, FARS2,
ARHGEF38, SCO2, PACSIN2, TMBIM6, MYDGF, TULP2, ADAM22, TRIM17, ELP2, LRAT, C3orf70, PPIA, RTF1, CCNB2, GUCY2C, UBE2N, RNH1, AIRE, BRWD3, SETD4, C6orf58, MAU2, LINC02694, EXOC5, GULP1,
OTUD5, DZIP3, MRPS7, PAK1IP1, ADAM7, PPIL4, SNRNP200, NOAZFP, ZNF787, PTEN, TNFSF4, CCNG1, SUSD4, MORN4, SARNP, CBX8, GORASP1, TAF8, ZNF776, XRCC1, PDXK, COG1, DDX60L, RPE, RPEL1,
PLXNA2, GP6, CBX3, MCMBP, SLC25A37, TUBGCP6, TSPAN15, INPPL1, NAV3, KIF14, CYSRT1, SPATA6, SH3BP5L, AGRN, FOXC1, VIPAS39, IL1RAPL1, RMI1, NDUFB9, LRCH2, SDR39U1, SERPINE1, ADAMTS2, OOSP1, OR7C2,
TMEM215, PKMYT1, DNAJC9, NKAPD1, FYCO1, PLK1, RNPEP, CORO1B, WRNIP1, SPCS2, AFG2B, PRELID2, LMAN1L, SLC41A2, MEIS2, NTRK1, TNFSF10, STK32A, GSX1, NAMPT, PRR12, ROCK1, U2AF2, TTLL4, PTK7,
POLR2H, TTLL11, ENTREP3, IRF2, UST, DAPK1, CHPT1, R3HDM2, GIGYF2, ARHGAP18, GATAD2A, LYG1, SLX4, RETNLB, USE1, STEAP1, EIF2B4, ANKRD52, HNRNPD, MRPS17, HPS3, RPL18, KBTBD2, VIT, COL19A1,
COL6A2, MOGAT1, FCMR, AFTPH, KCNJ5-AS1, ARPC3, ZNF790, ZNF200, EXOC6B, FKBPL, PPAT, EPS8L2, SYT8, SLC39A2, FAM167B, BRIX1, LINC01565, CEP78, ASB13, REM1, CHD3, PSMB4, POLR2D, NEURL2, PSMB11,
MON1B, ZC3H14, TRABD2A, TRABD2B, LOC102723903, LRRD1, RNF167, TRIM44, SCP2, FBXO45, MVB12B, MCM4, MVB12A, ANKRD34B, LRRN2, ZNF837, NCAPG, PGAP4, LANCL1, PTCHD1, RPS5, ASTN2, FMR1, CDNF, REL,
COL1A1, PBK, ACTR1A, CDKL2, ZNF709, GIPC3, METTL9, TBC1D26, LOC100506403, CLNS1A, ZNF770, RBMS1, PARVG, TMIE, DRC9, RPS12, STAT5B, STK16, HERPUD1, PPM1F, RUVBL1, IPO13, DAPL1, CCDC144NL, CNMD,
CCDC14, STAMBPL1, IFNAR1, MAPKAP1, TK2, CARD11, JHY, CTTN, UNC5D, ATF7IP2, CNNM1, ELOVL3, SPANXA1, SPANXD, SPANXC, SPANXB1, MAN2C1, ZC3H8, BBC3, NUDCD1, CTNNA1, IRGQ, ZKSCAN1, TIPE3, ZNF460,
ZNF860, C12orf42, FBL, DUXA, VPS29, AKNAD1, PLXDC2, RNGTT, LIN9, LOC102724876, ARHGAP26, C1QL2, C2CD5, RAB1A, VAV2, LINC00254, TCP10L2, FAP, SYNJ1, ANKS1A, ELOVL2, DBX1, TMEM139, CFAP70, FHL2,
TSNAX, LRRC46, ITGB4, H6PD, SFMBT2, LRRC2, ZFP36L2, SLC26A10P, ZFP41, DGKQ, ATP13A5, SLC35B3, SLC25A21, KMT2A, VWA1, FMO1, BRAT1, ARHGAP9, GRHPR, SGPL1, ARF6, DNM2, NTRK3, PRKCSH, GSPT1,
CPN2, NFE2L1, ATP10D, DPP9, LEUTX, EMILIN3, TSEN34, SAAL1, LRRC18, PDLIM1, TMEM119, GPR101, RTCB, ZBTB8B, S100A1, IL23A, COPS9, AXDND1, TXNL1, MAP3K9, LIPI, METTL25B, ZNF274, LRIT2, MARCKSL1,
GBA1, POSTN, KARS1, EOLA1, EOLA2, LAPTM4A, TNIP1, DNAAF6, TSHZ1, CIAPIN1, BARHL1, C1D, KAAG1, TCEAL2, ASTE1, MYSM1, MUL1, BLNK, SH3PXD2B, HJURP, FN3KRP, CCNE2, DMRTA2, TNPO2, FMNL3,
TMEM181, EEF1AKMT1, RBM17, APOE, MIR3064, MAK16, LOC100128398, KIFC1, EIF2A, PNPLA5, ZNF598, SIRT7, CHEK2, KCNMB2, SLC17A3, TBX5, P2RY10, CALN1, NOL10, TBL3, PPP2R5D, MYOCD, ZNF287, LST1, MTERF1,
FCAR, ISX, ATRIP, LOC102725513, SUCO, MAGEE2, RNF31, CTSC, ROPN1, TRIM22, ITGBL1, IL36RN, ARL6IP1, MNS1, PIP5K1A, TMC8, VPS37C, FETUB, RIMS1, MOB4, TUSC1, NAF1, HOXC10, TPRN, AP2M1,
MINK1, DIRAS1, ZNF304, CD74, KCNQ3, TRAF3IP3, CERT1, SRCAP, EXOC6, WDR48, KPNB1, SLC9A9, ZNF532, RAET1E, WBP1L, RPS3A, XPOT, THYN1, RNF139, SREBF2, QTRT2, RNFT1, RAB6A, NALCN, CLSTN3,
ACTR3, KCNK6, CDHR1, EVI2B, RAD1, ZNF678, SACK1H, FRMD8, MKKS, TMA16, SRSF6, PES1, GTPBP1, KRTAP19-4, SYCP2L, OR13C3, GPX3, SLC46A3, SECTM1, PTPRE, UBE2G2, PPP1CB, KIFBP, PRKD2, ADAMTS7,
CAPZA2, ZC3H10, MPDU1, SDR9C7, SPATA2, NIM1K, EMC10, ARL6IP6, GDAP2, EDF1, LSM12, SKP2, PPP2R5E, OBP2A, CLIP3, MBNL1, ANAPC1, SNIP1, SOST, CASP12, GINS1, ZCCHC10, FAM24A, FAM24B, LIPC,
RALBP1, KRTAP22-2, RPS4Y1, RPS4X, SLIT2, NAPEPLD, R3HDM4, PSMC4, RGPD1, FAM131A, TXLNA, ATP2C2, ZDHHC18, HNRNPA0, FDFT1, ZNF740, ICA1, RAB6C, MIR1915HG, DLX5, NHP2, C12orf75, SLC9A5, HDC, TMSB15B,
SAMD10, GPR160, CCNB3, PUS1, PLCG2, IFT88, PCM1, ADAM9, SCP2D1-AS1, PRMT7, TMED8, TPRKB, MAST3, KIF3B, TAF6, HOXC11, TBX18, METTL1, FAM204A, ZNF518B, SPZ1, CFDP1, RSAD2, PREPL, ZNF79,
DOK4, KLHL31, SFT2D2, ECHS1, SLC11A1, MYO9B, VPS8, PARP2, PLEKHA1, BCL7B, FAM222A, MXRA8, TMEM62, ZNF667, PLCD1, CSTPP1, ZNF687, VWA3A, HEPACAM2, XKR4, MAGEA11, RWDD4, SRSF7, CCDC148, TRMU,
UBE2U, NUDT16, HIPK1, BIRC8, PALM, ANKRD34C, EBNA1BP2, SLBP, POGK, SYAP1, SYT2, ZNF546, ASH2L, GPR158, H4C16, ARL14, MROH2A, ZC3H12D, ATXN7, MET, SNU13, CDK19, BIK, ANKRD18B, CIDEB,
SGCZ, CPSF4L, GTSF1, ANKRD18A, FBXO44, RNF187, GPC1, SEMA3C, SETD2, TCHP, TRERF1, ZSCAN23, NPHS1, NXPH1, THADA, TPRG1, NUP188, TPST2, STARD4, AKT1, CLIC1, NOTCH1, TGFB1I1, HIP1, ERLN,
PCED1A, AGBL1, GOLPH3, GRK2, ESD, MAP3K4, EXOC3L1, CRAMP1, NLRC4, ELP3, TMEM35B, ANKRD12, GAB4, PRMT2, SNX4, UFC1, TYW3, NEURL1B, RFX3, RNF5, PCYOX1, POLA2, THEM6, POLR3C, ACTR3B,
TINAG, EIF4EBP1, ENGASE, EIF3K, S100A6, GARRE1, CLGN, CARD14, COMMD3, SNX18, NOG, ZIK1, ZNF581, DRAM1, CEP192, RTL9, ZNF34, MTBP, DIAPH1, GET3, B2M, FAM217A, TMEM115, DEPDC1, PLRG1,
GPR62, MTMR10, MBIP, RNF126, LARP4B, PHF21A, CCDC127, TAF1A, SNORA57, VSTM5, ARHGEF25, WDR3, USP12, USP46, ROPN1B, C1QTNF12, CTAGE1, RGPD5, RGPD3, RGPD4, UVSSA, NACC2, TBCC, LINC01600, CDH4,
LINC01164, SIRT1, LGALSL, DEPDC4, YBX3, HACL1, PDE4D, SSX7, SSX5, SSX3, SSX1, KAT6A, LRRC74B, UBAP2L, TYW1, PCDHB14, REXO1L1P, CCDC110, METTL27, CYB5D2, FTH1, FTMT, BATF2, NADSYN1, ERMAP,
APOBEC3C, ARMC8, YIF1B, CEP170B, ZDHHC7, WSCD2, SCAF11, SEC63, DNAH10, TMEM108, ADO, DOK7, DDX10, BAG2, CHM, SF3B2, USP53, PPP1CA, CIMAP3, SCN3A, IGSF11, MAFF, LOC100996342, SCARF2, MX2,
PPP1R14D, TOP3A, GCNT7, PRRX2, SLC5A11, PRKRIP1, GID8, ILRUN, LYAR, TPH1, CGREF1, CD86, ARFGAP1, CEP295NL, PTAFR, PDIA5, PTPRA, LRWD1, GBF1, IQUB, BARHL2, MBLAC2, NDFIP2, CAPN12, FAM20A,
CDC25B, TNS3, NIT1, ATG10, SACK1B, C7orf57, LINC01558, PRPF39, PGAM5, TMPO, ASB15, DLL3, TNFSF9, LPCAT4, TP53I11, FBXL20, DUOXA1, ARID1A, MIRLET7BHG, RBBP6, CACHD1, SUSD3, IPMK, SYTL4, SPINK6,
PATL1, COLGALT2, ECE2, GALNT7, LRRIQ3, ELK4, SMC6, RPL13, KYNU, MTG2, WDR64, SH3YL1, RHBDL2, KLHDC10, C11orf24, ZNF358, PTGS1, CSMD3, IRAK1BP1, KAT7, PKD1L1-AS1, ZNF774, PFDN1, F5, TMEM71,
PUS3, FHIP1A, RBL2, NEU1, SLC25A36, PIKFYVE, CAND2, CTXN2, NPIPB9, SLC30A7, IL17RE, OSBPL8, MYH9, SLC6A3, LOC101060835, ELL3, ENDOG, MED19, TET2, ZNF333, LZTS2, SLC1A4, SPRY4, ITGA1, ADAM8,
GPAM, GASK1A, SHANK1, CFAP97, PPP1R26, SULF2, DCTPP1, CCDC9, TMED3, SUPT16H, CARMIL3, FAM167A-AS1, SCN11A, CYP26B1, RPL18A, SLC23A3, TACC3, GIMAP5, PSTPIP2, SMG7, TMEM263, CEMP1, LIX1, KHDRBS1, TRIM28,
ICMT, RNF157, MYEOV, ARHGAP11A, OR51Q1, CCDC83, TXLNG, ZCWPW2, SLC19A3, ADA2, ITPR3, SHB, NLRP5, AQP3, BTBD10, PCDH12, RPS9, OTOP2, SASS6, TMEM51-AS2, HSPA2, MRC2, ASIC4, ARHGEF18, SPATA13,
ATF2, TSACC, RERG, MSL3, CNN3, ZFTRAF1, PHF19, NOL4L, FUOM, BSPH1, MOSPD2, MACO1, RTL8B, RTL8A, RTL8C, ABCA3, GLMN, THEM4, METTL24, ALDH1A3, DLGAP4, RSPO3, ELMO2, CNTN6, HOMEZ,
NGRN, PDE8B, ZNF19, TES, BMS1, TOPORS, CDAN1, PLCXD2, CCDC13, RAB3D, KLK13, TBC1D1, TST, PROZ, CTHRC1, C10orf88, FOXN3, ARGLU1, TRIML1, GALR2, VAMP4, DST, SERTAD4, DR1, SCN3B,
ACLY, DPY19L4, C5orf24, SRF, IL15RA, UMPS, MYC, NOB1, SBDS, MIDN, STAT3, CYBC1, CFAP221, WDR25, SEMA3G, HTATIP2, SPEG, ATP6V0D1, CMSS1, RPS23, HS1BP3, SYNC, POLE3, OAS2, CWC22,
SS18, LMAN1, CCDC91, LDHA, EPB41L1, METAP1, NXPE3, ABHD4, LRRC72, COL5A1, OSBPL11, PCDHB15, PTGDS, AGPAT2, RNF145, RAB41, DNAJC24, TREML4, NAAA, GABRB1, ZNF248, CDKN2AIP, PBX2, PPCS, HLA-DPB1,
MAP9, METTL15, DEFB118, ADPRH, RORA, PCOLCE, CA14, CEBPB, PIK3C3, SPART, MYLK3, SRRM5, GCSAM, UXS1, RPP30, FAM167A, FTSJ3, BTBD3, POTEJ, TBC1D2, SNRPD1, ABRACL, GPN3, OPALIN, RAC3,
KCNA2, ZUP1, DIS3L2, DHX32, TXNDC12, P2RX3, WDR19, GNRH1, PRDM11, BNC2, ADD3, SOS1, TMEM260, HYLS1, BNIP5, IGSF1, HEMK1, HCAR3, HCAR2, HMGCS1, NMS, CFAP157, ITGA6, ACER2, SAMHD1,
H1-5, GRHL2, BRINP3, LYPD6B, NAP1L3, ALDH1L2, NSUN3, TERB1, SRPK3, PRSS27, AARS1, GRM5, SCTR, BZW2, IFITM5, GIPC2, COL13A1, TEX35, EHMT2, IL15, ZNF396, LRRC20, GLRA1, CHD7, NAB2,
CLMP, NKAIN4, ULK3, FAM234B, RPL28, KIF21A, CEACAM16, HS6ST3, LSM14B, BMP4, ESPNL, PCDH10, SPATA6L, ZNF490, RNF175, CAB39L, GJB5, ADGRG3, MAPDA, RABAC1, MEGF10, FNBP4, ZFR2, PCDHA2, RGS16,
PLXNB1, LONRF1, HOXC8, SGTA, TRMT1L, PDE4B, TRIM55, ARHGEF3, CILP2, WT1, IL1RAP, G3BP1, CDS2, SEMA3F, SFRP5, FOSL2, WDR46, JAML, LRCH4, GIMAP2, THOC2, ANAPC11, ZNF185, HIC2, DOK1,
DEPTOR, NAGK, TIGD4, CFAP92, ARHGAP1, IRAK2, PM20D2, MS4A8, CANX, MGC39545, THAP7, MACROH2A1, H2AJ, H2AC25, H2AC13, H2AC7, H2AC11, H2AC1, H2AC6, H2AC18, H2AC21, H2AC20, KSR2, MAGI3, REX1BD,
ARHGEF35, JPH2, IQCC, HOXA10, MED20, DNAJA2, CCDC144A, NAALAD2, PAPOLA, FAM13B, CPSF7, ZNF44, GAPVD1, SLC22A7, LINC01545, CCDC106, LUZP2, TTLL7, BCL9L, CNNM4, MGC34800, MRTO4, MYO1B, SLAMF9, AAR2,
CRTAC1, SLC30A1, GTF2H3, FAM9A, BOD1, BOD1L2, ACCS, GTF2B, NOP2, CMTM1, RAVER1, ZNF550, SLC75A1, ETAA1, ARHGAP32, JRKL, PDXDC1, ATP8A1, DNAH1, AMD1, NOX5, TSEN15, PRPF6, ZNF30, IMPACT,
CYP2U1, CFL2, HYAL1, NBEAL2, QTGAL, SUPT5H, IFI44L, CPED1, ACAP2, PPP2R2B, CACNB1, DUSP28, CD300E, SYT15, FRMD3, PKIA, MRGPRE, PIWIL3, IST1, SPTBN4, SVIL, UGGT2, SUPT4H1, TREX2, VTA1,
ZFP3, BROX, MAF1, ARFIP2, POFUT3, EID2B, CNOT4, CD47, RAP1A, PPP3CA, LDLRAD3, PCDHB8, MITD1, LTK, WNT8A, ZSCAN32, SWAP70, POFUT1, MEN1, RPF2, SLC6A6, TEX13B, PPP6R1, VPS18, MIA,
PLAU, DMAP1, PP2D1, PRM3, TSC22D4, BTN3A1, ERCC6L2, TMEM237, NKAIN2, PNPLA1, SH3BGRL, TSHR, EMCN, ARHGAP44, FAM161A, HAX1, ZNF682, BLVRB, GDPD2, ARHGAP39, HEMK2, PRDX4, PNMA2, FCRL5, KIAA0513,
BHLHE40, MYO7A, DBNDD1, XKR9, GJB2, FSBP, KLC1, ACER1, GPANK1, ADGRE5, UBE2E1, UBE2E3, OAT, CRIP3, RANBP1, NAT10, C2CD2L, ZNF654
